# CD8+ T cell, Eye

Organism: Homo sapiens
Source: CellMarker 2.0
Tissue: Eye
Condition: normal

Marker genes (2):
- CD8A (CD8 subunit alpha): experiment (PMID 34783307)
- TRBC2 (T cell receptor beta constant 2): experiment (PMID 34783307)

Cell Ontology: CL:0000625
Papers: Intraocular dendritic cells characterize HLA-B27-associated acute anterior uveitis. eLife 2021 (PMID 34783307)
